Organism: Mus musculus
Source: miEAA, NPInter mature

microRNAs (6):
mmu-miR-141-3p mmu-miR-200a-3p mmu-miR-200c-3p mmu-miR-208a-3p mmu-miR-499-5p mmu-miR-542-3p

microRNA set: NONMMUG005660
